Organism: Homo sapiens
Source: DSigDB
Evidence: kinase inhibitor profiling, Roche panel

Targets (2):
- CDK5 (cyclin dependent kinase 5): Ki 0.316228 nM
- CDK9 (cyclin dependent kinase 9): Ki 0.794328 nM

Compound: Kinome_3849
